Organism: Homo sapiens
Source: Harmonizome dataset PFOCR Pathway Figure Associations 2023
Set type: pathway

Genes (22):
- CD14 (CD14 molecule)
- IRAK1 (interleukin 1 receptor associated kinase 1)
- IRAK2 (interleukin 1 receptor associated kinase 2)
- IRAK4 (interleukin 1 receptor associated kinase 4)
- IRF1 (interferon regulatory factor 1)
- IRF3 (interferon regulatory factor 3)
- IRF5 (interferon regulatory factor 5)
- TAB1 (TGF-beta activated kinase 1 (MAP3K7) binding protein 1)
- TAB2 (TGF-beta activated kinase 1 (MAP3K7) binding protein 2)
- TANK (TRAF family member associated NFKB activator)
- TBK1 (TANK binding kinase 1)
- TLR1 (toll like receptor 1)
- TLR2 (toll like receptor 2)
- TLR3 (toll like receptor 3)
- TLR4 (toll like receptor 4)
- TLR5 (toll like receptor 5)
- TLR6 (toll like receptor 6)
- TLR7 (toll like receptor 7)
- TLR8 (toll like receptor 8)
- TLR9 (toll like receptor 9)
- TRAF3 (TNF receptor associated factor 3)
- TRAF6 (TNF receptor associated factor 6)

Set: PMC3085878__F3
TLR-induced microbial resistance (Pathway Figure Optical Character Recognition, )
Study: PMC3085878
Link: https://pfocr.wikipathways.org/figures/PMC3085878__F3.html
